# haptoglobin-hemoglobin complex (GO:0031838)

Organism: Homo sapiens
Source: miEAA, GO Annotations indirect mature

microRNAs (3):
hsa-miR-24-3p, hsa-miR-335-5p, hsa-miR-92a-3p
